# PMC2565686__F6

Organism: Homo sapiens
Source: Harmonizome dataset PFOCR Pathway Figure Associations 2024
Set type: pathway
Association: protein-pathway associations extracted from figures in published literature
Measurement: association by literature curation

Merger of the interaction maps for the three human proteins ING1, MEKK, and p38a (p38MAPK) based on empirical data retrieved from the STRING database (Pathway Figure Optical Character Recognition, )

Genes (92):
- ANXA2 (annexin A2)
- ATF1 (activating transcription factor 1)
- ATF2 (activating transcription factor 2)
- AXIN1 (axin 1)
- BRMS1 (BRMS1 transcriptional repressor and anoikis regulator)
- BUB1B (BUB1 mitotic checkpoint serine/threonine kinase B)
- CASP3 (caspase 3)
- CD36 (CD36 molecule (CD36 blood group))
- CD40 (CD40 molecule)
- CDC25B (cell division cycle 25B)
- CDC25C (cell division cycle 25C)
- CDC42 (cell division cycle 42)
- CREB1 (cAMP responsive element binding protein 1)
- CREBBP (CREB binding lysine acetyltransferase)
- CSNK2A2 (casein kinase 2 alpha 2)
- CSNK2B (casein kinase 2 beta)
- DDIT3 (DNA damage inducible transcript 3)
- DIXDC1 (DIX domain containing 1)
- DMAP1 (DNA methyltransferase 1 associated protein 1)
- DUSP1 (dual specificity phosphatase 1)
- DUSP10 (dual specificity phosphatase 10)
- DUSP16 (dual specificity phosphatase 16)
- DUSP2 (dual specificity phosphatase 2)
- DUSP4 (dual specificity phosphatase 4)
- DUSP7 (dual specificity phosphatase 7)
- DYRK1B (dual specificity tyrosine phosphorylation regulated kinase 1B)
- ELK1 (ETS transcription factor ELK1)
- ELK4 (ETS transcription factor ELK4)
- EP300 (EP300 lysine acetyltransferase)
- FOS (Fos proto-oncogene, AP-1 transcription factor subunit)
- FYN (FYN proto-oncogene, Src family tyrosine kinase)
- GADD45A (growth arrest and DNA damage inducible alpha)
- GADD45B (growth arrest and DNA damage inducible beta)
- GADD45G (growth arrest and DNA damage inducible gamma)
- GATA3 (GATA binding protein 3)
- GMFB (glia maturation factor beta)
- GRB2 (growth factor receptor bound protein 2)
- GZMA (granzyme A)
- HDAC1 (histone deacetylase 1)
- HDAC2 (histone deacetylase 2)
- IL1B (interleukin 1 beta)
- ING1 (inhibitor of growth family member 1)
- JUN (Jun proto-oncogene, AP-1 transcription factor subunit)
- KRT18 (keratin 18)
- MAP2K3 (mitogen-activated protein kinase kinase 3)
- MAP2K4 (mitogen-activated protein kinase kinase 4)
- MAP2K6 (mitogen-activated protein kinase kinase 6)
- MAPK11 (mitogen-activated protein kinase 11)
- MAPK13 (mitogen-activated protein kinase 13)
- MAPKAPK2 (MAPK activated protein kinase 2)
- MAPKAPK5 (MAPK activated protein kinase 5)
- MAX (MYC associated transcriptional regulator X)
- MEF2A (myocyte enhancer factor 2A)
- MEF2C (myocyte enhancer factor 2C)
- MKNK1 (MAPK interacting serine/threonine kinase 1)
- MKNK2 (MAPK interacting serine/threonine kinase 2)
- MRGBP (MRG domain binding protein)
- MX1 (MX dynamin like GTPase 1)
- MYC (MYC proto-oncogene, bHLH transcription factor)
- MYOD1 (myogenic differentiation 1)
- NCOR2 (nuclear receptor corepressor 2)
- PCNA (proliferating cell nuclear antigen)
- PLA2G1B (phospholipase A2 group IB)
- PML (PML nuclear body scaffold)
- PTK2B (protein tyrosine kinase 2 beta)
- PTPN11 (protein tyrosine phosphatase non-receptor type 11)
- PTPN6 (protein tyrosine phosphatase non-receptor type 6)
- PTPN7 (protein tyrosine phosphatase non-receptor type 7)
- RAC1 (Rac family small GTPase 1)
- RAC2 (Rac family small GTPase 2)
- RACGAP1 (Rac GTPase activating protein 1)
- RB1 (RB transcriptional corepressor 1)
- RBBP4 (RB binding protein 4, chromatin remodeling factor)
- RBBP7 (RB binding protein 7, chromatin remodeling factor)
- RELA (RELA proto-oncogene, NF-kB subunit)
- RPS6KA4 (ribosomal protein S6 kinase A4)
- RUNX2 (RUNX family transcription factor 2)
- SAP30 (Sin3A associated protein 30)
- SIN3A (SIN3 transcription regulator family member A)
- SP1 (Sp1 transcription factor)
- SPAG9 (sperm associated antigen 9)
- STAT1 (signal transducer and activator of transcription 1)
- TNF (tumor necrosis factor)
- TP53 (tumor protein p53)
- TRAF1 (TNF receptor associated factor 1)
- YWHAB (tyrosine 3-monooxygenase/tryptophan 5-monooxygenase activation protein beta)
- YWHAE (tyrosine 3-monooxygenase/tryptophan 5-monooxygenase activation protein epsilon)
- YWHAG (tyrosine 3-monooxygenase/tryptophan 5-monooxygenase activation protein gamma)
- YWHAH (tyrosine 3-monooxygenase/tryptophan 5-monooxygenase activation protein eta)
- YWHAQ (tyrosine 3-monooxygenase/tryptophan 5-monooxygenase activation protein theta)
- YWHAZ (tyrosine 3-monooxygenase/tryptophan 5-monooxygenase activation protein zeta)
- ZAP70 (zeta chain of T cell receptor associated protein kinase 70)

Study: PMC2565686
Link: https://pfocr.wikipathways.org/figures/PMC2565686__F6.html
